Organism: Rattus norvegicus
Source: Reactome, Enrichment Map gene sets
Note: members projected from human orthologs

Genes (28):
Adcy1, Adcy2, Adcy3, Adcy4, Adcy5, Adcy6, Adcy7, Adcy8, Adcy9, Calm3, Camk4, Camkk1, Camkk2, Grk2, Mapk1, Pde1a, Pde1b, Pde1c, Pla2g4a, Prkaca, Prkacb, Prkar1a, Prkar1b, Prkar2a, Prkar2b,
Prkca, Prkcd, Prkcg

Pathway: Ca-dependent events
Identifier: 10184241
